Horsepox virus HSPV012 (ankyrin-like protein; Provisional)
Homo sapiens, Enrichr library Virus-Host PPI P-HIPSTer 2020

Set type: human proteins that interact, or are predicted to interact, with a virus or viral protein
Resource: http://phipster.org/

Genes (417):
A8MQB9, A8MYG8, ABTB1, ABTB2, ABTB3, ACAP1, ACAP2, ACAP3, ACBD6, ADAP1, AGAP1, AGAP11, AGAP2, AGAP3, AGAP4, AGAP5, AGAP7P, AKT1, ANK1, ANK2, ANK3, ANKAR, ANKDD1A, ANKDD1B, ANKEF1,
ANKFN1, ANKFY1, ANKHD1, ANKIB1, ANKK1, ANKLE1, ANKLE2, ANKMY1, ANKMY2, ANKRA2, ANKRD1, ANKRD10, ANKRD11, ANKRD12, ANKRD13A, ANKRD13B, ANKRD13C, ANKRD16, ANKRD17, ANKRD18A, ANKRD18B, ANKRD19P, ANKRD2, ANKRD20A1, ANKRD20A2P,
ANKRD20A3P, ANKRD20A4P, ANKRD20A5P, ANKRD20A8P, ANKRD22, ANKRD23, ANKRD24, ANKRD26, ANKRD26P1, ANKRD27, ANKRD28, ANKRD29, ANKRD30A, ANKRD30B, ANKRD30BL, ANKRD31, ANKRD33, ANKRD33B, ANKRD34A, ANKRD34B, ANKRD34C, ANKRD35, ANKRD36, ANKRD36B, ANKRD36C,
ANKRD37, ANKRD39, ANKRD40, ANKRD42, ANKRD44, ANKRD46, ANKRD49, ANKRD50, ANKRD52, ANKRD53, ANKRD54, ANKRD55, ANKRD6, ANKRD60, ANKRD61, ANKRD62, ANKRD63, ANKRD65, ANKRD66, ANKRD7, ANKRD9, ANKS1A, ANKS1B, ANKS3, ANKS4B,
ANKS6, ANKZF1, ARHGEF28, ASB1, ASB10, ASB11, ASB12, ASB13, ASB14, ASB15, ASB16, ASB18, ASB2, ASB3, ASB4, ASB5, ASB6, ASB7, ASB8, ASB9, ASPG, ASZ1, ATM, AURKA, AURKC,
BANK1, BARD1, BCL3, BCOR, BCORL1, BRCA1, CALM1, CAMK1D, CAMKK1, CAMTA1, CAMTA2, CASKIN1, CASKIN2, CASP1, CASP10, CASP14, CASP2, CASP3, CASP4, CASP5, CASP7, CASP8, CASP9, CCDC144A, CCDC87,
CDC42BPG, CDK1, CDK11A, CDK11B, CDK15, CDK2, CDK20, CDK4, CDK6, CDK9, CDKL1, CDKL3, CDKN2A, CDKN2B, CDKN2C, CDKN2D, CILK1, CIT, CLIP3, CLIP4, CLK1, CLK4, CLPB, CSNK1A1, CSNK1D,
CSNK2A1, CTTNBP2, DAPK1, DAPK3, DCLK1, DCLK3, DDR2, DGKI, DGKZ, DYRK2, DYRK4, DZANK1, EGFR, EHMT1, EHMT2, ELK3, ERBB2, ERBB3, ERBB4, ESPN, ESPNL, ESR1, ETS2, ETV5, EZR,
FANK1, FEM1A, FEM1B, FEM1C, FHL2, FN1, FYN, GABPB1, GABPB2, GIT2, GLS2, GPANK1, GRB2, GRK1, GRK5, GRK6, GSK3A, GSK3B, HACE1, HECTD1, HIPK2, HIPK4, HSPA4, IBTK, ILK,
INVS, IRAK2, KALRN, KANK1, KANK2, KANK3, KANK4, KIDINS220, LATS1, LRRK1, LRRK2, MAP3K1, MAP3K13, MAP3K6, MAP4K1, MAPK1, MAPK12, MAPK14, MAPK15, MAPK3, MAPK4, MAPK7, MAPK8, MAST1, MAST3,
MAST4, MELK, MIB1, MIB2, MINK1, MPHOSPH8, MTPN, MYO16, NEK10, NFKB1, NFKB2, NFKBIA, NFKBIB, NFKBID, NFKBIE, NFKBIL1, NFKBIZ, NIM1K, NLK, NOTCH1, NOTCH2, NOTCH3, NOTCH4, NRARP, NUAK1,
NUDT12, OSBPL1A, PAK1, PAK2, PAK4, PDPK1, PDPK2P, PHKG1, PIK3AP1, PLA2G6, PLEC, PLK1, PLK2, PLK3, PNCK, POTEA, POTEB, POTEB2, POTEC, POTED, POTEE, POTEF, POTEG, POTEH, POTEI,
POTEJ, POTEM, PPP1CA, PPP1CB, PPP1CC, PPP1R12A, PPP1R12B, PPP1R12C, PPP1R13B, PPP1R16A, PPP1R16B, PPP1R27, PPP2CA, PRICKLE1, PRICKLE2, PRKAA1, PRKACA, PRKACB, PRKACG, PRKCA, PRKCD, PRKCE, PRKCH, PRKCI, PRKCQ,
PRKG1, PRKG2, PRKX, PRKY, PSKH1, PSMC1, PSMD10, PTK6, PXN, Q5SRD3, Q5T2P9, RAI14, RB1, RBPJ, REL, RELA, RELB, RFXANK, RIPK4, RNASEL, RPS3, RPS6KA4, RPS6KC1, SBK2, SHANK1,
SHANK3, SIK1, SIK3, SLF1, SNCAIP, SOWAHA, SOWAHC, SOWAHD, SQSTM1, SRC, STAT1, STAT3, STK24, STK25, STK32A, STK33, STX2, STX3, TANC1, TANC2, TARS1, TERF1, TEX14, TNKS, TNKS2,
TNNI3K, TONSL, TP53, TRANK1, TRIM28, TRPA1, TRPC1, TRPC4, TRPC5, TRPC6, TRPC7, TRPV5, TRPV6, TSSK3, TUBA1A, TUBA1B, TUBA1C, TUBA3C, TUBA3E, TUBA4B, TUBA8, TUBB, TUBB2A, TUBB2B, TUBB4A,
TUBB4B, TUBB6, TUBB8, UACA, UBC, UBD, USH1G, VCAM1, WTIP, YWHAB, YWHAE, YWHAG, YWHAH, YWHAQ, YWHAZ, ZDHHC13, ZDHHC17
